autosomal recessive nonsyndromic hearing loss 35
Homo sapiens, GenCC gene-disease validity submissions

Identifier: MONDO:0012060

Genes (1):
- ESRRB (estrogen related receptor beta): strong (autosomal recessive, Ambry Genetics); strong (autosomal recessive, Labcorp Genetics (formerly Invitae)) PMID:1817989 PMID:9285590; definitive (autosomal recessive, G2P) PMID:12529709 PMID:18179891; strong (autosomal recessive, PanelApp Australia) PMID:18179891 PMID:31389194
